# Neoplasm Recurrence, Local

Organism: Homo sapiens
Source: DisGeNET, all sources
Class: Neoplastic Process

Score 0.3 or more (39):
ALK, KLK3, AR, CLDN4, DNMT3A, EGFR, ERBB2, ESR1, GNAI2, H2AX, HOXA9, IDH1, IDH2, IDO1, ISL1, KIT, CXCL9, NBN, YBX1, PITX3, PLAU, PTGS2, SOX2, TPD52, TYMS,
VEGFA, WNT10B, YWHAZ, LTBP4, TLK1, ITSN2, TET2, LIMD2, CHST14, PAQR4, CREB3L4, ASXL1, MIR146B, HOTAIR

UMLS: C0027643
